Organism: Rattus norvegicus
Source: Rat Genome Database disease ontology annotations
Evidence codes: ISO sequence orthology; ISS sequence or structural similarity

Genes annotated directly (1):
- Hamp (hepcidin antimicrobial peptide): ISO from CTD; ISO from OMIM; ISO from ClinVar PMID:12915468; 1 more

Disease: hemochromatosis type 2B
A hemochromatosis type 2 that has material basis in homozygous mutation in the HAMP gene on chromosome 19q13.
Identifier: DOID:0111032
Synonyms: HAMP-RELATED CONDITION; HFE2B
Parent terms: is a hemochromatosis type 2
